Regulation of PTEN localization
Homo sapiens, Harmonizome dataset Reactome Pathways 2024

Link: https://reactome.org/PathwayBrowser/#/R-HSA-8948747
Set type: pathway
Association: protein-pathway associations from curated pathways
Measurement: association by literature curation

Genes (9):
XIAP UBA52 RPS27A PTEN UBC PML UBB NEDD4 USP7
